Disease: Leber congenital amaurosis 19
Species: Xenopus tropicalis
Database: Alliance of Genome Resources disease annotations
Description: A Leber congenital amaurosis that has material basis in mutation in the USP45 gene on chromosome 6q16.
Identifier: DOID:0081169
Synonyms: LCA19
Parent terms: is a Leber congenital amaurosis
Evidence codes: IEA electronic annotation

Associated genes (1):
- usp45 (ubiquitin specific peptidase 45): implicated via orthology, IEA based on USP45 (Hsa), Usp45 (Mmu)
